ZNF384 (zinc finger protein 384)
Homo sapiens, ChEA3 tissue library, osteoblast

Content: genes co-expressed with the factor in samples of this tissue

Co-expressed genes (300):
FBRS, ATN1, SYVN1, ATXN2L, MBD6, POM121, TMEM184B, ZMIZ2, POM121C, CPSF7, PPIL2, WIZ, PTPN23, SETD1A, MBD1, NCOA6, GPATCH8, CLPTM1, MORC2, DVL3, ABCF3, RIPOR1, TTC31, IKZF4, HNRNPUL2-BSCL2,
FHIP2B, TESK1, MAML1, NXF1, SLC29A3, SRCAP, RANBP10, CAMTA2, SLC9A1, TAF4, UBE2Z, TFE3, UBE2Q1, SCAF4, KMT2B, KMT2D, KDM2A, MATCAP1, SEC24C, SP2, FGD1, DENND4B, SRRM2, FAM234A, ATP13A1,
ACIN1, PRRC2A, PIGT, CLK2, FAM222B, SMG7, STX16, MLXIP, YTHDF1, CLDN15, TM9SF4, GGA3, PIAS3, ZFAND3, POFUT2, CHERP, EP400, BAZ2A, BRD2, PRR12, PYGO2, MAPK7, SCAMP2, UBQLN2, BRD4,
DPAGT1, CRAMP1, UBAP2L, RERE, ZDHHC5, ZDHHC8, PIGO, ZNF319, INPPL1, SETD1B, CRTC2, NAXD, SAMD4B, GLYR1, RNF10, SEC16A, ATG9A, MSL1, ACTMAP, PRRC2B, CCDC120, GGN, ZNF202, FHIP1B, ATAT1,
WASF2, PRCC, PACS1, AHCYL1, SUFU, SELENON, RP11-274B21.3, CTC-281F24.5, CRIPAK, BRD3, RP4-583P15.15, ATF7, ULK1, USP36, AHDC1, MON1B, ZNF142, LRFN3, TAOK2, SUPT6H, USP20, PI4KB, SRPRA, TMEM175, ASB16,
TNPO2, ATP1A1, CAMKK2, PRR14, FRS3, AC093838.4, ANKRD11, EPN2, PHLDB1, TGOLN2, UNC119B, RP11-793H13.10, MAN2A2, GPR173, BCL9, SPPL3, MARVELD1, PITPNM2, ZBTB45, PIP5K1C, ZNF777, TBC1D13, SIRT3, ATXN7L3, NAA60,
MINK1, NFE2L1, SUGP2, CNOT3, NUCB1, AC138969.4, BCL9L, ADCY6, OS9, AKAP17A, UBE2G2, ARID1A, USP21, RP11-384K6.6, WIPF2, RPRD2, AGAP6, FBRSL1, PATL1, RXRB, SYN1, ANKHD1-EIF4EBP3, SPPL2B, SKI, KDM6B,
TEX261, MEF2D, CNOT12, PRDM2, NEURL4, ZNF692, WDR6, CIC, ZNF512B, ZNF182, MARK2, VPS9D1, CYB561D1, TMEM161A, ATF6B, SLC41A1, PHF12, POGZ, DLGAP4, SIN3B, ENTREP3, ZNF862, BET1L, CSNK1D, CERS2,
VPS39, MTF1, CDC42BPB, VAMP1, TMEM8B, CARM1, AMPD2, SNORC, ZDHHC9, C19orf44, GRINA, MOGS, MT-ND2, TMEM214, RP11-274B21.4, NLGN2, TEPSIN, R3HDM2, PLPPR2, MT-CYB, MT-ND1, DCAF5, NCSTN, RTL8C, FAM120B,
ENG, ZNF513, CYB5R3, GANAB, MLLT1, LAMP1, ZNF213, EFEMP2, HDAC7, P2RY11, TMEM94, EPS15L1, SGSH, GLI4, CACNB1, DOT1L, GABBR1, RAB11FIP3, HIF1AN, MAU2, SLC39A13, ZNF337, MROH6, SHC1, GBF1,
SDF4, ABCB8, PAFAH2, ZMIZ1, DDX42, MT-ND4, DNAJC14, TAF1C, BCORL1, GPR107, DDTL, MCM3AP, EHD2, PCGF2, SPEN, YJEFN3, CSRNP2, TICAM1, MUM1, DAGLA, RNF44, TNRC6A, ZNF137P, ASIC3, GOLGA2,
RP11-274B21.2, LENG8, SF1, PROSER1, RARA, TRAPPC14, NPIPA1, MT-ND4L, S100A1, PGAP3, PTPRA, CREBBP, KAT2A, FAM156A, KLHL17, CLIP3, ZNF174, CLCF1, LIME1, EIF4G3, TFAP2E, CDK3, ZNF865, ANKRD52, PLAGL2
